Disease: developmental and epileptic encephalopathy, 38
Species: Homo sapiens
Database: GenCC gene-disease validity submissions
Identifier: MONDO:0014868

Genes (1):
- ARV1 (ARV1 fatty acid homeostasis modulator): strong (autosomal recessive, Labcorp Genetics (formerly Invitae)) PMID:25558065 PMID:27270415; strong (autosomal recessive, PanelApp Australia) PMID:25558065 PMID:27270415
